Organism: Mus musculus
Source: miEAA, NPInter mature

microRNAs (12):
mmu-miR-106b-3p, mmu-miR-181a-5p, mmu-miR-181b-5p, mmu-miR-181c-5p, mmu-miR-181d-5p, mmu-miR-1967, mmu-miR-1968-5p, mmu-miR-199a-3p, mmu-miR-199b-3p, mmu-miR-31-3p, mmu-miR-382-3p, mmu-miR-741-3p

microRNA set: Dbndd2
